ZIC5 (Zic family zinc finger 5)
Homo sapiens, ChEA3, GTEx co-expression library

Content: the 300 genes whose expression follows the factor's most closely across GTEx samples

Co-expressed genes (300):
ZIC3, EN2, CNPY1, ZIC4, ZIC2, KCNK9, PPFIA4, BARHL2, CACNA1A, CCDC175, TRIM67, ALS2, TMEM145, MTCL1, CBLN1, PAX6, KCNC1, MIR124-1HG, NEUROD1, SRRM4, MMP24, UNCX, MYT1, TMEM266, GABRA6,
GRM4, STRC, XKR7, TIAM1, SHF, MTCL2, AKAIN1, VSX1, PRR35, SRRM3, TMEM178A, SLC35F4, CAMKK2, BARHL1, TLX3, GRIN2C, GABRD, CHN2, ZIC1, CRTAM, GRM1, ETV1, CBLN3, ADAM11, ZFYVE28,
ADAM22, CKMT1B, PKD1, CAMK4, TMC2, MICAL2, MEGF11, SLC8A2, GRIK2, LINC02054, NRXN2, TFAP2E, SCN2A, LINC00304, FAT2, ZBTB18, RBFOX3, NEUROD2, NPTX1, STXBP5L, FGF17, WSCD2, DAB2IP, FSTL5, SLC6A7,
GPR137C, KCTD2, MCF2L, CLVS2, PRRT2, TMEM132E, ENO2, NREP, BRICD5, CA10, ZP2, SYT2, RNF112, SHISA8, TRIM9, TRIM3, KCNAB3, DISP2, KCND2, MDGA1, OTX2, RGS11, ZNF521, GALNT9, CDH22,
ZNF382, CARMIL3, FGF3, MAB21L1, SKOR1, PCLO, PPIP5K1, GLCE, ACAP3, PCDHGC4, DIRAS2, KLHL3, PLK5, PCDHA8, C20orf204, NRXN3, CCNP, ELAVL3, AMER3, IGLON5, CALN1, TLE2, UBAP1L, CHD7, ABCG4,
LINC02010, GACAT2, FAM131C, SPTBN4, RELN, ZNF702P, PKIB, CLK4, HECTD4, RIT2, CACNG2, VAX2, RAB37, PAXIP1, SYT4, TMEM151B, SRGAP3, SH3GL2, PRKCZ-AS1, PAK5, MAPK8IP3, MADD, LCN8, STXBP1, ANK3,
OR1F1, TNFRSF25, RASGEF1C, TUBB4A, CERS5, VWC2, LINC01772, STARD4-AS1, ARHGEF33, KCNA1, KIAA0087, UNC80, MORN1, GRIA4, SYNGR1, DGCR5, CCDC177, PHEX-AS1, PTPRR, POLB, MAST1, KIAA0513, ABLIM1, CELSR3, IGSF21,
CDH18, OIP5-AS1, PLEKHD1, RIMS1, VPS53, SLC22A31, CROCCP3, PISD, ZNF30, NPFFR1, HPCAL1, GRID2, SLC12A5, TRPM3, LZTS3, PSD3, YPEL4, SCRT2, IQSEC3, GPR83, RPAP2, KCNK1, RHBDL1, STX1B, MAP3K12,
RTN4R, POLR3F, TRIM46, IGDCC3, SLC1A6, TRIM11, TRMT9B, CADM3, KCNJ3, PCDHA5, FGF9, ANKS6, KCNT1, RAB26, CRTC1, GNG13, L1CAM, SAMD14, ADAM20P1, KRTAP5-AS1, PVALEF, CADPS2, KLC2, CDH15, CNTN6,
SYNE1, SBK1, LINC02552, ATP6V1G2, LINC02693, GRAMD1B, SSPOP, COL13A1, RASGRF1, ATP2B2, HTR5A, ARVCF, LRRC74BNL, PPM1H, NHLH2, PCBP4, ADAMTS18, NDUFA6-DT, STRCP1, SPHKAP, CPLX4, SPTAN1, SNAP25, GPR158, PURG,
EPB41, RUFY2, SFI1, GOLGA7B, TENM1, GALNT13, GPR162, PRCD, CACNB4, CDH10, KCTD8, RAB3IP, PCDHA11, GRIPAP1, CACNA1B, CDR2L, FAM131B, LUC7L3, ASIC3, C14orf132, BSN, PDZD7, C2CD5, NMNAT2, OPCML,
TDRKH-AS1, ADD2, AJM1, TMEM120B, SPOCK2, PPP2R5B, MAPKBP1, PTH2, CPNE9, PCBP3, MICAL3, PCDHA9, FBXO44, KCTD6, MATCAP1, KDM4C, SS18L1, PCDHA2, UBASH3B, TRANK1, PVALB, NDRG3, B4GALNT1, SKI, RAPGEF6
